# AROMATICIN

Organism: Homo sapiens
Source: DGIdb

Targets (4):
- GMNN (geminin DNA replication inhibitor): DTC
- MAPT (microtubule associated protein tau): DTC
- NFE2L2 (NFE2 like bZIP transcription factor 2): DTC
- SMAD3 (SMAD family member 3): DTC
